Organism: Homo sapiens
Source: Enrichr library Rummagene signatures
Set type: gene sets mined from supplementary tables of open-access papers
Resource: https://rummagene.com/

Labelled down (67):
ABCD1, AGPAT1, AIM2, BMP2, BYSL, C5, CCL27, CCNE1, CDK17, CDK18, CLDN4, CLEC11A, CNKSR1, CNOT9, CYB5A, DRD2, FBXW10, FBXW10B, FLT3LG, GALR1, GUCY2F, HSPA4, ITGA6, ITGB7, JAG2,
KCNMB1, LCP2, LIF, LTA, MAPK7, MFNG, MST1, MST1L, NEMF, NID2, NRG1, PAK3, PDGFRB, PHLDA1, PKLR, PNOC, POU2F2, PRODH, PTCH1, PTK7, RASSF1, RBMX2, RBP4, RPL13A, S100A1,
SCAMP3, SF1, SH3BP2, SHISA5, SLC22A6, SNX10, SPI1, ST6GALNAC2, SYNGR2, TNFRSF10A, TNFRSF10B, TNFRSF10C, TNFRSF10D, TUBA1B, UNC119, VAPB, VIL1

Gene set: PMC3485261-pone.0046600.s008.docx-0-JAZAG TGFB1 SIGNALING VIA SMAD4 DN
Study: PMC3485261
